Organism: Homo sapiens
Source: Enrichr library PheWeb 2019
Set type: genes mapped to variants associated with a trait
Resource: http://pheweb.sph.umich.edu/

Genes (26):
- AC016251.1
- ACOT7 (acyl-CoA thioesterase 7)
- BCAT1 (branched chain amino acid transaminase 1)
- CHD2 (chromodomain helicase DNA binding protein 2)
- CIDEA (cell death inducing DFFA like effector a)
- DUSP22 (dual specificity phosphatase 22)
- EDEM1 (ER degradation enhancing alpha-mannosidase like protein 1)
- EHBP1 (EH domain binding protein 1)
- FAM3B (FAM3 metabolism regulating signaling molecule B)
- HJV (hemojuvelin BMP co-receptor)
- ITSN2 (intersectin 2)
- KCNJ3 (potassium inwardly rectifying channel subfamily J member 3)
- MANBA (mannosidase beta)
- NANOGNB (NANOG neighbor homeobox)
- OBSCN (obscurin, cytoskeletal calmodulin and titin-interacting RhoGEF)
- PAG1 (phosphoprotein membrane anchor with glycosphingolipid microdomains 1)
- PCDH15 (protocadherin related 15)
- PDE4DIP (phosphodiesterase 4D interacting protein)
- PITX2 (paired like homeodomain 2)
- RCOR1 (REST corepressor 1)
- RHBDL3 (rhomboid like 3)
- SIRPB2 (signal regulatory protein beta 2)
- SLITRK6 (SLIT and NTRK like family member 6)
- TAB2 (TGF-beta activated kinase 1 (MAP3K7) binding protein 2)
- THBS1 (thrombospondin 1)
- ZWINT (ZW10 interacting kinetochore protein)

Gene list: Allergic conjunctivitis
